GO term: AGA codon-amino acid adaptor activity
Species: Candida dubliniensis CD36
Database: Gene Ontology annotations
Description: A triplet codon-amino acid adaptor activity that recognizes an AGA codon.
Identifier: GO:0033447
Parent terms: is a triplet codon-amino acid adaptor activity
Aspect: molecular function
Evidence codes: ISM sequence model

Genes annotated directly (5):
- tR(UCU)1: enables, ISM PMID:9023104
- tR(UCU)2: enables, ISM PMID:9023104
- tR(UCU)3: enables, ISM PMID:9023104
- tR(UCU)4: enables, ISM PMID:9023104
- tR(UCU)5: enables, ISM PMID:9023104
